Gene set: snapin
Organism: Homo sapiens
Source: Harmonizome dataset GeneRIF Biological Term Annotations
Set type: biological term
Association: gene-biological term associations from literature-supported statements describing functions of genes
Measurement: association by literature curation
SNAP-associated protein. The protein encoded by this gene is a coiled-coil-forming protein that associates with the SNARE (soluble N-ethylmaleimide-sensitive fusion protein attachment protein receptor) complex of proteins and the BLOC-1 (biogenesis of lysosome-related organelles) complex. Biochemical studies have identified additional binding partners. As part of the SNARE complex, it is required for vesicle docking and fusion and regulates neurotransmitter release. The BLOC-1 complex is required for the biogenesis of specialized organelles such as melanosomes and platelet dense granules. Mutations in gene products that form the BLOC-1 complex have been identified in mouse strains that are models of Hermansky-Pudlak syndrome. Alternative splicing results in multiple transcript variants. [provided by RefSeq, Jun 2012] (NCBI Entrez Gene Database, 23557)

Genes (11):
- ATG14 (autophagy related 14)
- BECN1 (beclin 1)
- DTNBP1 (dystrobrevin binding protein 1)
- DYNC1H1 (dynein cytoplasmic 1 heavy chain 1)
- EBAG9 (estrogen receptor binding site associated antigen 9)
- NANOS1 (nanos C2HC-type zinc finger 1)
- PUM2 (pumilio RNA binding family member 2)
- RGS7 (regulator of G protein signaling 7)
- SNAPIN (SNAP associated protein)
- TLR2 (toll like receptor 2)
- TRPC6 (transient receptor potential cation channel subfamily C member 6)
